# glutathione transferase activity (GO:0004364)

Organism: Caenorhabditis elegans
Source: WormEnrichr library Coexpression Predicted GO Molecular Function 2018
Set type: genes predicted for the term from their co-expression with genes already linked to it

Genes (134):
AC3.5 acox-1.4 alh-12 alh-5 amt-4 anmt-2 anmt-3 apy-1 aqp-11 aqp-4 argn-1 asb-2 asg-2 asp-14 asp-8 atf-4 best-14 best-5 C26B9.5 C46G7.1 cah-4 cal-2 cat-4 cdd-1 cdf-2
ceeh-2 cest-13 cex-2 cka-2 comt-3 cpr-8 cpz-2 cri-2 ctsa-2 ctsa-3.1 ctsa-4.1 cyp-33C9 cysl-2 daf-22 dhrs-4 dhs-21 dhs-3 dpyd-1 endu-1 eppl-1 exc-15 F09E5.3 F25E2.3 F32H5.1 F35C8.5
F56F10.1 ftn-2 gba-1 gcp-2.1 gcst-1 ges-1 glt-1 gly-8 got-1.2 gpa-17 gsnl-1 gst-1 gst-10 gst-20 gst-36 gst-4 gst-42 gta-1 haao-1 haf-4 haf-9 hgo-1 hmit-1.3 hpd-1 hprt-1
hrg-1 hrg-4 inx-15 inx-16 jun-1 K07E3.4 K12H4.7 kin-15 klo-1 kmo-1 lgc-34 maoc-1 mdl-1 mev-1 mpc-1 natc-2 ndus-8 nhr-8 nlp-40 oatr-1 pcp-1 pcp-2 pcp-3 pdxk-1 pgp-3
pnp-1 qdpr-1 R07E3.1 R09F10.1 rhr-1 slc-25A10 slc-36.2 sodh-2 spl-1 srp-6 swt-7 tba-4 tdo-2 ugt-10 ugt-12 ugt-13 ugt-17 ugt-21 ugt-22 ugt-46 ugt-48 ugt-5 ugt-58 ugt-7 ugt-8
unc-98 vem-1 vha-1 vha-16 vha-4 W02B12.1 Y105C5A.24 Y32F6A.4 zipt-13
